# estrogen metabolic process

Organism: Homo sapiens
Source: Gene Ontology annotations
Aspect: biological process
Evidence codes: IBA biological aspect of ancestor; IDA direct assay; IEA electronic annotation; ISS sequence or structural similarity; TAS traceable author statement

The chemical reactions and pathways involving estrogens, C18 steroid hormones that can stimulate the development of female sexual characteristics. Also found in plants.

Genes annotated directly (23):
- CYP1B1 (cytochrome P450 family 1 subfamily B member 1): involved in, IDA PMID:11555828; IDA PMID:12865317; IDA PMID:23821647; IBA; 1 more
- CYP3A5 (cytochrome P450 family 3 subfamily A member 5): involved in, IDA PMID:12865317; IEA
- CYP2C9 (cytochrome P450 family 2 subfamily C member 9): involved in, IDA PMID:12865317
- UGT2B15 (UDP glucuronosyltransferase family 2 member B15): involved in, IDA PMID:18719240; IBA
- UGT1A7 (UDP glucuronosyltransferase family 1 member A7): involved in, IDA PMID:18719240; IBA
- UGT2B7 (UDP glucuronosyltransferase family 2 member B7): involved in, IDA PMID:18719240; IDA PMID:9169006; IBA
- HSD17B8 (hydroxysteroid 17-beta dehydrogenase 8): involved in, IEA
- CYP1A2 (cytochrome P450 family 1 subfamily A member 2): involved in, IDA PMID:11555828; IDA PMID:12865317; IBA
- CYP3A4 (cytochrome P450 family 3 subfamily A member 4): involved in, IDA PMID:11555828; IDA PMID:12865317; IDA PMID:14559847; IEA
- CYP2D6 (cytochrome P450 family 2 subfamily D member 6 (gene/pseudogene)): involved in, IDA PMID:12865317
- CYP2C8 (cytochrome P450 family 2 subfamily C member 8): involved in, IDA PMID:12865317; IDA PMID:14559847
- SULT1E1 (sulfotransferase family 1E member 1): involved in, IDA PMID:11884392
- CYP1A1 (cytochrome P450 family 1 subfamily A member 1): involved in, IDA PMID:11555828; IDA PMID:12865317; IDA PMID:14559847; IBA
- UGT1A3 (UDP glucuronosyltransferase family 1 member A3): involved in, IDA PMID:18719240; ISS; IBA
- UGT2B4 (UDP glucuronosyltransferase family 2 member B4): involved in, IDA PMID:18719240; IBA
- HSD17B4 (hydroxysteroid 17-beta dehydrogenase 4): involved in, IDA PMID:7487879
- HSD17B10 (hydroxysteroid 17-beta dehydrogenase 10): involved in, IDA PMID:12917011; IBA
- SULT1A1 (sulfotransferase family 1A member 1): involved in, IDA PMID:16221673
- UGT2B11 (UDP glucuronosyltransferase family 2 member B11): involved in, IDA PMID:8333863; IDA PMID:9169006; IBA
- UGT1A1 (UDP glucuronosyltransferase family 1 member A1): involved in, IDA PMID:15472229; IDA PMID:18719240; IDA PMID:19830808; TAS PMID:8780690; 1 more
- UGT2B17 (UDP glucuronosyltransferase family 2 member B17): involved in, IDA PMID:18719240; IBA
- CYP3A7 (cytochrome P450 family 3 subfamily A member 7): involved in, IDA PMID:12865317; IDA PMID:14559847
- CHST10 (carbohydrate sulfotransferase 10): involved in, IDA PMID:23269668

Genes annotated directly: involved in, IBA (7):
UGT1A10, UGT1A4, UGT1A5, UGT1A6, UGT1A8, UGT1A9, UGT2B28

Shown not to apply (1):
- UGT2B10 (UDP glucuronosyltransferase family 2 member B10): involved in, IDA PMID:8333863

Further genes annotated to more specific terms (11):
HSD17B1, HSD17B11, HSD17B2, CYP19A1, HSD17B7, HSD17B12, DHRS11, RDH8, HSD3B1, AKR1B15, HSD17B6

Identifier: GO:0008210
Synonyms: estrogen metabolism; oestrogen metabolic process; oestrogen metabolism
Parent terms: is a steroid metabolic process; is a hormone metabolic process
Child terms with annotated genes: estrogen biosynthetic process (12); estrogen catabolic process (1)
